# proteasome-activating activity

Organism: Candida albicans SC5314
Source: Gene Ontology annotations
Aspect: molecular function
Evidence codes: IBA biological aspect of ancestor

Catalysis of the reaction: ATP + H2O = ADP + phosphate, which promotes unfolding of protein substrates, and channel opening of the core proteasome.

Genes annotated directly: enables, IBA (6):
PR26, RPT1, RPT2, RPT4, RPT5, RPT6

Identifier: GO:0036402
Synonyms: ATPase involved in positive regulation of proteasomal protein catabolic process; proteasomal ATPase activity; proteasome-activating ATPase activity
Parent terms: is a polypeptide conformation or assembly isomerase activity; is a ATP-dependent activity
